Organism: Homo sapiens
Source: miEAA, miRPathDB GO Biological process mature

microRNAs (31):
hsa-miR-125a-5p hsa-miR-126-3p hsa-miR-139-5p hsa-miR-142-3p hsa-miR-146a-5p hsa-miR-155-5p hsa-miR-15a-5p hsa-miR-15b-5p hsa-miR-195-5p hsa-miR-200a-3p hsa-miR-200b-3p hsa-miR-200c-3p hsa-miR-203a-3p hsa-miR-221-3p hsa-miR-224-5p hsa-miR-324-5p hsa-miR-331-3p hsa-miR-33a-5p hsa-miR-33b-5p hsa-miR-34a-5p hsa-miR-423-3p hsa-miR-425-3p hsa-miR-4260 hsa-miR-429 hsa-miR-451a
hsa-miR-493-3p hsa-miR-550a-3p hsa-miR-583 hsa-miR-668-3p hsa-miR-9-3p hsa-miR-99b-3p

microRNA set: Fc receptor signaling pathway
